Organism: Rattus norvegicus
Source: Gene Ontology annotations
Aspect: biological process
Evidence codes: IBA biological aspect of ancestor; IDA direct assay; IEA electronic annotation; ISO sequence orthology; ISS sequence or structural similarity

Genes annotated directly (13):
- Gpc3 (glypican 3): acts upstream of or within, ISO | involved in, ISS
- Hhip (Hedgehog-interacting protein): acts upstream of or within, ISO | involved in, ISO
- Ift122 (intraflagellar transport 122): acts upstream of or within, ISO | involved in, ISO
- Mir29a (microRNA 29a): involved in, IDA PMID:32544883
- Mir7b (microRNA 7b): involved in, IDA PMID:32544883
- Mosmo (modulator of smoothened): involved in, IBA; IEA; ISO
- Prkaca (protein kinase cAMP-activated catalytic subunit alpha): acts upstream of or within, ISO | involved in, ISO
- Ptch1 (patched 1): acts upstream of or within, ISO | involved in, IEA; ISO
- Ptch2 (patched 2): involved in, IBA; IEA; ISO
- Sall1 (spalt-like transcription factor 1): acts upstream of or within, ISO | involved in, IEA
- Sall3 (spalt-like transcription factor 3): acts upstream of or within, ISO | involved in, IEA
- Sufu: acts upstream of or within, ISO | involved in, IBA; IEA; ISO
- Tulp3 (TUB like protein 3): acts upstream of or within, ISO | involved in, IEA; ISO

Genes annotated directly: acts upstream of or within, ISO (15):
- Cd3e (CD3 epsilon subunit of T-cell receptor complex)
- Serpine2 (serpin family E member 2)
- Rb1 (RB transcriptional corepressor 1)
- Kctd11 (potassium channel tetramerization domain containing 11)
- Cdk20 (cyclin-dependent kinase 20)
- Fgfr3 (fibroblast growth factor receptor 3)
- Ift54 (intraflagellar transport 54)
- Gpr37l1 (G protein-coupled receptor 37-like 1)
- Wnt7b (Wnt family member 7B)
- Gas1 (growth arrest-specific 1)
- Runx2 (RUNX family transcription factor 2)
- Prkacb (protein kinase cAMP-activated catalytic subunit beta)
- Tmed2 (transmembrane p24 trafficking protein 2)
- Rfx4 (regulatory factor X4)
- Gli2 (GLI family zinc finger 2)

Genes annotated directly: involved in, IEA; ISO (6):
Vcp, Btrc, Gli3, Gpr161, Herc4, Rab23

Genes annotated directly: involved in, ISO (7):
Rack1 Ncoa2 Kctd21 Kctd6 Glis2 Gsk3b Kif7

Genes annotated directly: involved in, ISS; ISO (5):
- Kctd1 (potassium channel tetramerization domain containing 1)
- Megf8 (multiple EGF-like-domains 8)
- Mgrn1 (mahogunin ring finger 1)
- Prkcd (protein kinase C, delta)
- Ubr5 (ubiquitin protein ligase E3 component n-recognin 5)

GO term: negative regulation of smoothened signaling pathway
Any process that stops, prevents, or reduces the frequency, rate or extent of smoothened signaling.
Identifier: GO:0045879
Synonyms: down regulation of smoothened signaling pathway; down-regulation of smoothened signaling pathway; downregulation of smoothened signaling pathway; negative regulation of hedgehog signaling pathway; negative regulation of hh signaling pathway; negative regulation of smoothened signalling pathway
Parent terms: is a regulation of smoothened signaling pathway; is a negative regulation of signal transduction
Regulates: negatively regulates smoothened signaling pathway
Child terms with annotated genes: negative regulation of smoothened signaling pathway involved in dorsal/ventral neural tube patterning (1)
